Compound: WAY-394670
Species: Homo sapiens
Database: Probes & Drugs

Targets (6):
- ALDH1A1 (aldehyde dehydrogenase 1 family member A1): biochemical pActivity 4.6
- HPGD (15-hydroxyprostaglandin dehydrogenase): biochemical pActivity 4.65
- IMPA1 (inositol monophosphatase 1): biochemical pActivity 4.55
- KMT2A (lysine methyltransferase 2A): biochemical pActivity 5.65
- MEN1 (menin 1): biochemical pActivity 5.65
- NPSR1 (neuropeptide S receptor 1): biochemical pActivity 4.7
